# GOBP_REGULATION_OF_ENAMEL_MINERALIZATION

Organism: Mus musculus
Source: MSigDB 2026.2.Mm, GO biological process

regulation of enamel mineralization

Members (8):
Dicer1, Enam, Odaph, Slc4a2, Dspp, Amtn, Dmp1, Cftr

Exact source: GO:0070173
